positive regulation of ferroptosis
Canis lupus familiaris, Gene Ontology annotations

Any process that activates or increases the frequency, rate or extent of ferroptosis.

Identifier: GO:0160020
Parent terms: is a positive regulation of programmed cell death; is a regulation of ferroptosis
Regulates: positively regulates ferroptosis
Aspect: biological process
Evidence codes: IBA biological aspect of ancestor; IEA electronic annotation

Genes annotated directly (1):
- TMEM164 (transmembrane protein 164): involved in, IBA; IEA

Genes annotated directly: involved in, IEA (4):
- KCTD10 (potassium channel tetramerization domain containing 10)
- HDAC3 (histone deacetylase 3)
- ACSL4 (acyl-CoA synthetase long chain family member 4)
- DHCR7 (7-dehydrocholesterol reductase)
